ZNF747 (zinc finger protein 747)
Homo sapiens, ChEA3 tissue library, ovary

Content: genes co-expressed with the factor in samples of this tissue

Co-expressed genes (300):
CDIPT, MTMR3, TMEM219, LGALS3BP, EXOC4, ZNF394, ORAI3, EPM2AIP1, MSLN, ID4, CD2BP2, ZNF623, ESR1, WASL, USP51, PLXDC2, PURB, TMEM87B, CRTAC1, XIAP, ZNF250, CEP68, CCDC6, GATAD1, STARD7,
ZNF518A, HIP1, RASSF7, ZFP36L2, TMEM248, PCMTD2, ERBB4, PNRC1, VMA22, SLC66A3, AFTPH, DDR1, KCTD12, DHTKD1, PKP2, ZNF655, MBNL3, TNFAIP2, MKRN1, TNS3, ST6GALNAC2, TAPBP, YPEL3, COQ8A, ZNF664,
ASB7, DPEP3, BTN3A1, KRIT1, NFATC2IP, ZNF322, ZNF91, C1orf198, UBE2H, SOX17, RPL39, LMBR1, B3GNT2, EPCAM, BMPR2, ZNF543, LPP, ESYT2, REST, TIA1, SH3YL1, TTC28, GOLM2, RPL10A, UBN2,
TBC1D10B, ATP2B4, MED28, TMED4, ZNF24, PARP12, STON2, DENND11, DTX3L, WDR45B, RPL37A, IQGAP1, YIPF4, PRKCI, XXBAC-BPG248L24.10, ZKSCAN8, ADAR, FBXL5, FANCF, APH1A, SERP1, TMEM165, RP11-62H7.3, MTPN, MVP,
PEX26, OGT, IREB2, KIDINS220, TAP1, SPG21, LTB, GUCD1, TRUB1, DCAF11, PTGS1, TSC22D1, SFT2D2, TBC1D14, SNX1, SMIM14, ZNF460, MAP10, SND1, CD81, ANKIB1, FAM8A1, PNMA8A, MYO5C, RPS21P4,
HOXD4, IRF2BP2, SMAD2, NUDT16L2P, RPL37, ZKSCAN1, SLC30A6, RPS8, LRP10, ANXA11, PLCG2, IFNGR2, SUMF1, HCG4P5, CXCR4, RNF152, ULK3, DCTN4, DDX17, TSLIG2, ADNP, PCGF5, HLA-U, MBOAT1, RPS15A,
MTCH1, ANKRD6, SCML2P2, SP3, CYGB, RP11-599B13.9, TES, RPS24, MINDY2, NUAK2, MAL2, KIAA1671, RPS11, TMEM260, FBXO34, LYPLAL1, HLA-C, MKLN1, TINF2, JTB, KLHDC2, DDX6, ZNF48, ZNF800, BTG1,
CREBRF, ADD3, ABHD17C, RGL2, MAGEF1, PHKG2, TNS1, LTBR, TBL1XR1, GPALPP1, ZNF512, ITM2B, AKAP13, RIGI, LTAP1, FOSL2, CLDN7, SACK1H, SLCO3A1, FAM117B, IFIH1, RPL35A, KLHL24, WASF5P, ARSD,
PTH2R, DUX4L25, NCKAP1, PBXIP1, HLA-B, RP11-301M17.2, LBH, RP11-496H1.1, NUDT3, BACE1, VKORC1L1, ZNF680, GMCL1, ZNF251, IGFBP2, ATF6B, SLC6A7, RPS27, RP11-2C24.9, SYPL1, RP1-290F12.3, TRIM38, GSTK1, RPL10, ESRP1,
TMED10, SCNN1A, AMD1P1, NGRN, CXXC5, TMEM41A, CRCP, REC8, ABHD16A, CTNNB1, SLC35E2B, INO80D, GSN, RNF213, ZBTB44, MT1DP, AVL9, PPP4R3B, KCNK5, ARNT2, TMEM230, STON1, EFCC1, SOCS5, CUX1,
SYNGR2, ATOSA, C6orf132, GNL3L, YY1, NUB1, LEPROT, MOB1A, TMBIM1, CASD1, GLRX5, SORL1, ATF7IP, FAM120C, TSC22D4, STAT1, RPL31, LRRC75A, HIPK3, ZNF43, FAM166AP4, RIMBP3C, PCDHGB4, CUTA, IL1R1,
EFCAB14, CAMK1D, HMGN4, KIAA1191, ECHDC3, POT1, LRRC41, CDC42SE2, CCNY, LMAN1, GNB2, CDK2AP1, NIPSNAP2, RAB22A, CDC42EP4, NSG1, ZNF770, SIRPB3P, TSPAN3, TMEM120A, USP53, IGHVII-44-3, RP11-83M16.4, ZSCAN2, IFT70B
